Gene set: GOBP_PROTEIN_NEDDYLATION
Species: Homo sapiens
Database: MSigDB 2026.2.Hs, GO biological process
Description: protein neddylation
Exact source: GO:0045116

Members (25):
COPS2 COPS3 COPS4 COPS5 COPS6 COPS7A COPS7B COPS8 COPS9 DCUN1D1 DCUN1D2 DCUN1D3 DCUN1D4 DCUN1D5 EPAS1 GPS1 HIF1A NAE1 NEDD8 RBX1 RNF7 TRIM40 UBA3 UBE2F UBE2M
